# CREBBP (CREB binding lysine acetyltransferase) (part 4 of 6)

Organism: Homo sapiens
Source: GTRD 20.06
Method: at least one ChIP-seq meta-cluster of the factor in the promoter, -1000 to +100 bp from the transcription start site

Bound genes, continued:
HTR7P1, ENSG00000250727, BRD7P5, KCTD20, OSBPL9, AC087239.1, ENSG00000259115, MORF4L1, ENSG00000233695, YDJC, MPPE1, ENSG00000279407, MISFA, SLC44A2, AL008635.1, SERINC1, PSMA7, CCDC159, NGEF, TRAV25, ZNF569, TSPAN9-IT1, COPS6, ENSG00000226803, CLNS1A,
ZNF621, ATL3, ZSCAN16-AS1, AC008622.2, ENSG00000230105, VAMP4, NFE2L1-DT, KCNN4, ANKRD26P4, ZFYVE27, ENSG00000269514, ARHGAP31-AS1, KDM4D, ANO6, UBE2H, AC010487.3, PLPP5, CTNNA1, GDI2, ENSG00000258924, SCN5A, ADAM8, COL5A1, AC002480.1, ATP11A,
MAP3K7, AC008415.1, NDUFS2, SF3A3, CHD2, LOC100421330, SLCO2B1, RNF170, EXOG, ABCA3, UNC5A, AC022903.1, RHOC, CCNK, U47924.2, QTRT1, TTYH2, ISCA1, C3orf70, PJA2, GADD45G, FANCE, HDAC6, ATP1B1, MACROD2,
RPL31, CGAS, ZNF780B, SAAL1, MEF2D, C8orf74, RIPOR1, ADHFE1, KRTAP12-3, TNF, ENSG00000230955, RNF139-DT, STC2, ARB2A, SCPEP1, AC003685.1, MSL2, AC015819.2, TOMM40L, PPM1J, AC135371.1, TMX2, RNF139, DDI2, GTF2H4,
PTCD1, DCTN2, WNT4, GDF7, RNU6-230P, AL161756.1, MZF1, FRG1, SIX5, LINC01506, NCSTN, ENSG00000271853, NQO2, GET3, ENSG00000279009, CDRT7, RHBDD1, OR51M1, SLC44A3, AL096814.1, PHLDB1, RN7SL89P, AC106028.4, MIR4665, CAPN1,
UNKL, GYG1, CGGBP1, LOC101929698, MFAP1, THTPA, STIP1, S100A1, TIGD5, ENSG00000260170, USP49, APEX2, PLS1, ESS2, SLC41A2, PNKP, MFSD8, RNU2-2, RPL26L1, TSPAN3, ENSG00000271137, ENSG00000254854, EFNB1, DUSP23, ENSG00000227398,
ENSG00000268407, SIRAL2, COX10, OAZ3, SUN1, ENSG00000233203, TIPE1, LINC00680, CPXM1, BUB1B, TIPIN, RBMXL1, TSLIG2, PGM2L1, CHMP2A, YRDC, IDH1-AS1, BBOX1-AS1, ENSG00000244649, ENSG00000271380, SLC9A6, SDHAF4, GNS, ENSG00000227508, IL6R,
CENPQ, SLC6A5, SCD, IPO5, RABGEF1, FRS2, CKAP2, TBC1D10B, AC005332.4, ZNRD2, PEX12, VAX2, FASTKD2, MS4A14, TRUB1, ZFHX2, RNU6-1301P, LINC01216, MIR23A, CYB5R4, LURAP1L-AS1, KCNJ5-AS1, LRRC25, RBBP4, ZNF341-AS1,
HM13, ZC3HAV1, CC2D1B, METTL22, CENPF, C10orf143, CLDN6, LINC01547, ENSG00000244627, ENSG00000224911, VWA8, LOC105371083, PCSK1N, AC025031.4, POLE, ENSG00000243440, ZNF836, USP30, NUBP1, ACOT8, AC024909.1, NAA25, TRIM17, MYORG, MLF1,
ENSG00000253320, BAHD1, ZNF26, IL2RB, ENSG00000278966, NIBAN2, TSC22D3, MIR4733, MOCS2-DT, PALB2, PPM1K-DT, MT-TE, TMEM94, CAMK1, SPRYD3, CDC6, SNORA25B, EML1, GKAP1, TSPAN9, ATP2B4, NUP205, KMT5A, MYBPHL, TRIM28,
LINC02104, WDR54, JMJD8, RPL27A, KIFAP3, OGDH, GIMAP1-GIMAP5, THUMPD1, ENSG00000229652, CYSRT1, SRSF5, AC069209.1, PLSCR2, PPP2R5C, STEAP2, GGNBP2, MCM3, LINC01607, LOC388282, AKAP17A, BBS2, HYKK, SGO1, TMEM63B, TLR8,
AFF1, ENSG00000280304, TFB1M, SLC41A3, FAM8A1, DNAJC2, NOM1, UBAC2-AS1, COQ6, USP27X-DT, NALCN, AC040170.1, H3C6, KCNIP4, S100A10, BACH2, CPED1, CORO1C, CSTB, BCR, ACD, GRN, MAFB, TAMM41, PPP2R5B,
TG, SNRPD1, FCMR, ARHGEF37, AC007879.3, VASP, ZNF821, LOC100421116, ENSG00000257303, LTBP3, PCMTD1, EMSY-DT, CCT4, RTCB, FAM135A-AS1, NCAPD2, CNST, MAPK14, SENCR, FAM120AOS, GNG12, H2AC12, NDRG1, LOC124904154, BSCL2,
CCDC3, ENSG00000186047, ACSF3, WWC2, AADACP1, AC091271.1, CDON, ENSG00000224579, ZBTB20, PEBP4, DPH3, ENSG00000282836, FBXL19, DDX11, KCTD5, ENSG00000250984, ZNF461, ZNF56P, PTGS1, TSC22D2, ZNF235, DCLRE1C, LCORL, RAB35, ABHD14A-ACY1,
STK36, CNOT6L, SPHK1, ENSG00000259003, ENSG00000280132, SLC7A8, MCRIP2, ERCC5, ARFGEF1-DT, TTC9C, N4BP2, CARMIL1, PRPF39, SEPTIN10, LINC03011, SENP2, MIR4276, DNAJC8, RHEB, HOXA1, FLJ38576, SNAP23, SLC12A2, TIMM17A, RNY1,
LAMP1, H4C2, RNF214, LINC02983, EN2, TBC1D2, SPPL2A, SIRT4, SF3B2, CSF1, NUP160, RAB30-DT, MARCKSL1, ASF1A, LINC01891, VPS16, NGRN, HCST, LINC01730, PLCE1, ATP5MC1, ZNF655, DUS4L, SH3PXD2B, ZFAND2B,
EDN1, ENSG00000278334, FAM174A-DT, AL161729.2, SP110, PIERCE2, UHMK1, ENSG00000258957, EOLA2-DT, CADM2, LOC101927344, ERCC2, TNFRSF17, TRPV3, CALD1, CMPK2, PHLDA2, EPM2AIP1, ASNSD1, AP000757.2, CACNB3, PHAF1, ENSG00000281162, AC068295.1, AC093503.1,
ZC3H18, EPB41, ZBTB45, SNORD15A, ITPKB, AVPR1B-DT, FARP2, GALK2, MRPS10, IRF9, FSIP1, OXCT1, ZNF888, ZYG11B, SPIRE1, CSRNP1, EOLA2, MAP4K3, LINC02615, FBXO15, CWC15, ZNF649, RXRA, UFSP2, GTF2A1-AS1,
FUBP3, AF213884.3, HTD2, FAM217B, RCE1, PARAIL, ZNF700, SEZ6, SUCLG2-DT, TRIO, CEP76, CLCN2, ENSG00000231907, RAB1A, AC051619.4, LOC124901449, FAM111B, TLK1, H2BC5, SPEG, ADTRP, NDUFA13, AL031963.1, EXOSC5, NSUN3,
SCN9A, AL138831.2, RPS21-DT, CCDC137, LOC100996437, PSAT1, PPP1R15B, ARIH1, LARP4B, SCG5, EVI2A, SYTL2, SCARNA13, CRYM, ZNF529, TICAM1, XRN1, AC099314.1, CARD8, NARF, CPSF1, STX12, CORIN, ZNF500, FCRL5,
ANKRD10, SACK1G, ENSG00000224407, SFT2D1, HAMP, FEZ2, ZNF490, ZFAND2A-DT, MYB, ADD3-AS1, ZNRF1, YAE1, RIIAD1, SATB2, PPP6R1, ENSG00000273004, VPS26B, PRH1, FBXO6, RPL7P52, MIR3680-2, FTO, AP2M1, EVPL, MTBP,
LCOR, SCAMP1-AS1, AC009163.7, RASSF3, UNC50, HLF, COX7C, ME1, RFC3, BCL10, MEFV, AMANZI, AL121672.1, EI24, KPTN, ENSG00000258633, CSE1L-DT, UNC45A, HILPDA, RPRD2, MBIP, LOC124903031, ENKD1, JAGN1, MAP4K5,
RSPH1, NHLRC2, HSD52, ELAC2, AL160004.1, AC068196.1, SOCS5P5, ZNF184, INSIG1, SOCS2, ENSG00000206828, MTMR14, MRPL30, CEMP1, USP7-AS1, LINC00355, ENSG00000280649, RELB, MSMP, GLE1, MIR4522, EIF4E, COQ4, TMEM253, ENSG00000272384,
RNU6-1109P, SPECC1-DT, MYL12A, GPR85, ZSWIM1, ENSG00000241690, BNIP1, ENSG00000242136, AC087521.3, ENSG00000254762, AC013394.1, PPFIBP1, ENSG00000248275, RNU5F-7P, AFG2A, TSEN2, RPL32, EIF4A3, MIR4300HG, PHIP, NFATC2, THAP1, MS4A4A, DRC9, DNASE1L1,
CEP135, TRAFD1, NOSIP, MIS18BP1, FICD, EVI2B, LOC124902062, BOLA1, DNAH6, UBA5, ARL6IP5, PRMT5, AHSA1, ZNF680, AL023881.1, LINC00578, CEBPE, AC007029.1, ENSG00000215154, MRPL35, CDC45, KIAA1586, DENND5A, NR4A2, AL117332.1,
ACP1, ENSG00000248921, HSPB9, FAM114A1, CIDEB, CFAP91, AP1M1, SPARC, ENSG00000277981, AL589923.1, SUGCT, SRRM1, CHCT1, AC022364.1, CXorf38, YWHAB, AGA, CCT6P1, NUP188, SEL1L3, LOC100421901, FOXD1, PALD1, GSE1, BEND7,
MARS2, BARHL1, ZNF594, ENSG00000281348, ENSG00000251535, ZNF546, ARPIN, ERBIN, AC092944.1, LOC105371062, CLCN3, DUBR, ZNF518A, ITGB2, ARHGEF7, EPB41L5, ANKRD17-DT, BBLN, RASL11A, ATXN2L, CCDC12, SETD9, CDC42, SPEN, ZCRB1,
TIMM23, MIR1245B, SLC12A2-DT, PRKAG2-AS2, GLCE, B3GAT3, PRPF4, NDUFC2-KCTD14, MTND4P35, LOC100507053, RPL7P30, NLRC5, LINC00487, AC136475.7, SPATA17, GPR199P, ZNF791, KRT17, RASSF6, IDH3G, VPS35L, LINC00601, LLGL2, PPID, GUSB,
GNAO1-DT, SMAD5, ENSG00000196826, CDKN2B, TCF7L1, GHRHR, WDR25, MTMR4, PROX1, DUSP7, DOCK4, NLRP4, YARS1, VTRNA1-2, PDCL3P6, NADK, CAB39L, MAP2K6, SPI1, AC010761.2, ITPKB-IT1, RHPN1, RIPK2, LINC00607, DCXR-DT,
RNU6-557P, RPL7, ENSG00000238132, RNU4-38P, SHQ1, ENSG00000280139, RBBP7, KNTC1, ERICH5, MDH1, USO1, CLDN4, RAVER1, AL512625.2, AC073050.1, BECN1, TTC8, ENSG00000262879, PAGE3, LTAP1, ZNF433, RPL26P13, POLK, LNPK, ENSG00000237499,
ISG20L2, ENSG00000188365, ARID3A, RTP3, NAA80, NDUFB5, LTB4R, ADAMTS6, RANBP10, AC080013.5, ENSG00000262708, RAC2, LOC124903667, ENSG00000237021, RPS23, ENSG00000217825, CLDN23, RPS29P32, AL356488.2, BCAS2, ENSG00000203706, LINC01011, STAM, MRRF, RANBP1,
PSMD2, ATF5, HLA-DQA1, NCS1, CR559946.2, FADS1, DIPK2A, MED27, RAPH1, HAUS1, ATP6V1E1, SEMA4D, ENSG00000224361, DENND4B, SLF2, AC087280.2, ITGB1BP1, PRMT6, SLC35F2, NUCB1, SMKR1, TM4SF1-AS1, FHAD1, CSGALNACT1, CCN2,
MIR3181, VMAC, ENSG00000275674, ZNF321P, ICAM3, LOC105374593, SZRD1, MAT2A, AC026770.1, BMP2K, SEC1P, TLR5, TOMM40, CTR9, PSTPIP1, DRC3, RNU6-1309P, SYT8, CSF1R, ENSG00000231369, MIR3936HG, CCDC88A, MAP4K3-DT, LAMA2, SLFN13,
TRGJP1, AHI1, RNGTT, AC011481.1, GSS, PRKCH, C1QTNF5, MIR199A1, KRT4, ENSG00000226641, CCDC33, ATF3, DOK3, GPAM, ALDH2, PRKRIP1, CEACAM4, IL40, AGAP1-IT1, FCRL4, MAPK13, AC015802.4, NDUFB6, FAM120B, PDIA3,
ABCA2, APOL6, TPCN1, PSMA6, ARPP19, ENSG00000251435, R3HDM2, ARHGEF18, RNU6-993P, TCAF1, CLDND1, TNFRSF13B, RNF38, NDUFV1, ZIC4, SUZ12, TIE1, CTC1, ZNF407-AS1, INTS11, DVL1, SH2D7, KRT80, SLC25A45, WBP2NL,
MORN1, FCRLA, PSMD7, LOC100419847, POLR2J4, SART1, CZIB, SMUG1, FTH1P6, WNK2, AC005224.1, EOLA1-DT, BLK, EIF3H, GLYCTK, THRAP3, SNORD59A, PTRH1, EIF5, VTRNA2-1, PPP1R12A-AS1, RNU6-711P, ENSG00000259088, GLRX5, SCAANT1,
AC020910.5, PKIA, BCL2L11, GTF2I, SSPN, DHRS12, ABRAXAS1, ENSG00000229582, IVNS1ABP, TRAPPC3, BRD8, ENSG00000280530, HM13-AS1, OXR1, MIR548AL, TDRKH-AS1, FAM227B, ENSG00000213210, METAP1, ENSG00000237130, ENSG00000233626, KLHL14, ENSG00000258674, PSMC3, KLHDC10,
FEM1A, APAF1, RN7SL145P, ESCO1, CLUH, PHACTR4, STXBP5-AS1, LAMP3, RNA5SP180, LINC02352, CRYL1, NPL, FOXJ3, AP001619.1, FGF14, RNU4-41P, DRC10, FAM131A, LINC02981, DCBLD2, ENSG00000225264, EPB42, NAPSB, MIR3665, FIP1L1,
PRPF18, RAB33B-AS1, ENSG00000255377, ATP6V1G3, MYL6B, ENSG00000228590, ENSG00000267583, PMEL, HLA-L, ENSG00000279886, ZNF398, AC007384.1, ZFYVE26, SYTL1, TMEM62, DTL, LOC124904544, PLEKHA2, RIDA, RPS6KB2, LIAS, ENSG00000259354, ZNF280C, TBX4, ENSG00000224418,
FMO4, SRRT, RINL, IRF2, SCARNA16, METTL6, TOMM7, DCPS, ZYX, DHRS1, SLC25A2, LCA5, ZNF438, LRPAP1, MCTS2, CTCF, RPGR, RARB, LRRIQ3, SLCO3A1, AL021878.2, YAP1, TCP11L1, RPS9, EEF2,
HEMK1, AP001160.3, SAMD14, Z98752.4, AL355075.3, RUMY1, ACSS1, CIPC, ZMAT3, FUT8, AC099541.1, SYF2, PRPSAP1, SPRED2, CLU, AC130343.2, ENSG00000255270, PMPCA, CD27, ZNF783, DHX30, TTF2, ELOVL5, OIP5, IGHV2-70D,
MBD4, NUDCD2, AC068672.1, BX323046.1, ENSG00000259238, HEXA-AS1, RNPEP, CA8, FAM218A, CYYR1-AS1, RAB5A, AL450263.1, PI16, PSD3-AS1, VHL, PIGS, NIF3L1, ZKSCAN4, KIFC3, NUP133, LRRC8C, RGCC, H4C13, OR11A1, GRINA,
P4HA2, ENSG00000279259, RESF1, ENSG00000226570, LINC01366, SH3BGRL, RAB8B, FAM114A2, AL157400.5, WDR7, ADIPOR2, PIGN, TM4SF4, LINC01635, RNU6-1249P, ID2-AS1, ENSG00000260479, LOXL2, C5AR2, AL021391.1, DMP1-AS1, STX10, ENSG00000272523, RAD51B, TCP11L2,
TCF20, TFIP11, SLC2A14, IFT56, TMX1, RGS8, MAP3K12, MOV10L1, TTC33, TAX1BP1-AS1, ZFAND3, FAT1, DHRS3, VPS18, ANKZF1, KLHDC4, LTB4R2, EEIG2, C10orf88, Z95114.4, C1QTNF9, AP002907.1, PPP2R5E, THUMPD3-AS1, PCSK2,
DNAH14, TRAJ26, ENSG00000279865, MZB1, RABGAP1L, ENSG00000229068, CALR3, CARF, ARMC8, USP16, CLEC7A, AC093249.2, ENSG00000236591, ENSG00000262810, ZNF511-PRAP1, EMC3, CFAP68, KLHL7, ZNF394, WFDC1, IGF2BP3, VAMP1, ENSG00000259144, DGAT1, YBX3,
ERP44, SNORD118, LDB3, HNRNPUL1, AP001189.4, ENSG00000276991, CISD1, COXFA4L3, MMADHC, POLR1F, SLC43A3, PPP1R12A, CD63-AS1, YTHDF2, NANOS3, HDHD2, RAB3A, WFDC3, MIR2113HG, ANKRD33B, TJAP1, STXBP4, ENSG00000248925, AUP1, SAMM50,
ENSG00000280426, LOC124902629, C22orf39, MIR4519, FTSJ3, GRSF1, ARL15, ZNF594-DT, ENSG00000260475, PPP1R3E, WARS1, SYT9-AS1, AP003419.2, GPRC5A, CHLSN, IL12A, FAM229B, AC016745.2, DDIT3, CMTR2, NOD2, APOM, SH3BP4, MEST, RAP2B,
HERC1, POM121C, CYB5R3, ENSG00000231154, ZNF317, TMEM123-DT, ENSG00000237438, LINC01686, TKT, DENND11, METTL8, RPP38-DT, DDX50, ENSG00000283635, ATAD2, SH2B3, LEMD2, MKNK1, CD86, ETFRF1, AP1G1, ENSG00000242735, CAMSAP1, AP003117.1, TLE5,
CSRP2, NRM, EFNA4, LOC124904631, HDAC4, ADPRM, ZSWIM4, SERP1, HOXA-AS3, GNB1L, DUT, ZNF550, PRKAA1, STMN1, LOC105372705, GSK3B-DT, NCBP2AS2, ZBTB11-AS1, MIR4449, CUTC, POLR3K, TMEM182, GEMIN7, ENSG00000272556, PI4KA,
DET1, SDHD, ZNF512, HK3, ANKRD46, LINC01910, PLIN5, VAMP2, ANKRD1, OBI1, NUP37, AL356441.1, RBM45, NOL8, DNM2, ENSG00000256292, ENSG00000274154, EHMT2, SNX2, RPL37, ACCS, ZNF219, ELK4, ENSG00000251298, ENSG00000258689,
UBAP1, CRHR2, CCS, PCDHGC3, PTPN9, NABP2, ENSG00000244513, CCNH, AC130651.1, HEATR1, ERAP2, COPZ1, MIR762HG, PHLDA1, MYL6, ZCCHC9, IARS1, AAMDC, RHOB, ENSG00000230647, MIR6504, LINC02611, DNAJC19, ENSG00000229947, FGFR1,
FAU, ENSG00000262660, AFMID, SFI1, AL121892.1, GTPBP1, KLLN, ENSG00000260899, ZNF782, ZC2HC1A, LOC730098, RN7SL832P, CLHC1, AC008878.3, SLIRP, MYZAP, ENSG00000230155, TNFRSF10A, Z99572.1, TDP2, SMURF2, BNIP3P11, MGME1, SP140, TGS1,
ENSG00000236008, INTS2, SUGT1P3, TRIM32, ZNF23, UNKL-AS1, CYSTM1, NFKBIA, CLK1, BFSP1, MIR5684, AC004839.2, STX1B, KRTAP4-5, LRRC34, IRF2BPL, JRK, HACL2, XPO4, NWD1, SAP30L-AS1, NAA60, MED22, AL358472.4, RDUR,
BRPF1, STKLD1, RPRD1A, H3P33, BTG2-DT, TRMT5, CYB5R1, LNC-LBCS, ERCC4, CIB2, TXNDC17, METTL5, CEP295, RNVU1-19, MTATP6P23, TOMM6, ZNF778, CFAP100, PRPF3, PLD1, PSMB8, AKT3, ARSK, CANT1, MIR4513,
TRPM7, GRAMD4, LINC02984, RIF1, CS, ENSG00000267269, LEPROT, MICU1, ENSG00000124224, PACRGL, CHMP4C, NCOR1, GATAD1, MAN1A1, DHX40, ENSG00000224505, RPS27, KMT2A, PPP4R3B, ATP6V1G2-DDX39B, AC026691.1, TMEM161B-DT, ACSL5, PGS1, THAP8,
H2AC16, RAD54L, SASH3, SAP30L, SRGN, FAM168A, FYCO1, HOXC13, PSCA, PELI1, CD2AP, EMSY, KCNK12, PAXIP1, HADHB, DAZAP1, SP3, GALNT13, ENSG00000232874, ENSG00000280187, ADAMTS3, MGAT1, ENSG00000282864, AURKA, AC092155.1,
KCNJ15, TMEM198, ENSG00000240875, ALDH7A1, LOC105369728, LINC02482, AC012501.2, CHCHD6, TSPAN1, CCDC69, CASP9, WTAP, MIR4258, ENSG00000250061, TEFM, RNA5SP40, MIPEPP3, LINC01271, MON2, ING2-DT, MAP7D1, ZPBP, SLCO4A1-AS1, ANKRD33BP1, RPL18,
RMC1, ZNF628, MIGA1, NUTM2A-AS1, AKAP13, CYP51A1-AS1, TTPAL, PLEKHA3, ABCB9, AP3M1, XPO7, HTT-AS, TREX1, MAEA, SMIM26, LOC105373888, METRNL, ENSG00000273345, SUPT16H, AC067930.1, TXLNB, ENSG00000226604, C5orf34, MIR7845, HIF1A,
AC098850.2, PDCD7, MAP3K13, ENSG00000218198, RMP24, MT-ND4L, PDRG1, PTPN23, IFITM10, MYL4, MIB1, EGFL8, ZNF629, ENSG00000263934, SP100, FXR1, ATAD5, MRPL2P1, SMAD7, CBLL1-AS1, LINC01562, EIF2B1, COMMD10, NDUFA6-DT, ADO,
MIR4464, FANCD2OS, AGBL3, BTBD19, CTDP1, ZNF687-AS1, SMARCD2, CD14, LINC03110, CBLN3, MIER2, ACOX2, AC064801.1, AL645924.1, WDR70, FBP1, ZNF324, PEX13, NVL, SNHG8, NISCH, EBI3, ENSG00000244286, VCF1, AC073342.2,
ORC6, PRRG1, ENSG00000225979, LIMD1, CUL5, ENSG00000233183, FAM135A, LINC02608, CPEB2-DT, C9orf43, B4GALT7, LYST, ANTXR1, BRD3, CWF19L1, ST3GAL1, CEP152, MIR942, FAM78A, ENSG00000254131, CHN2, ENSG00000196096, POLR3H, ENSG00000267312, VKORC1,
HIKESHI, AC008761.1, RPS3AP18, WDR11-DT, RASSF1, ENSG00000226419, MZT1, ENSG00000269800, PPAN, INSIG2, MEX3C, RPL35A, MIR1208, RELCH, MRPL13, HERC4, C6orf120, PTRHD1, FBXO11, ENSG00000253460, PNPT1, ENSG00000230992, AC090912.1, ENSG00000260927, TMEM128,
CSF3R, EPHX2, SLBP, TAGLN2, AC105137.2, TRIM13, PTPN2, NAE1, TMUB2, OST4, SERPINE1, NEDD4, CASC3, EFEMP2, PDS5B, PSORS1C1, CHML, TUBGCP4, LINC01285, ALKBH4, EDRF1-DT, PARP2, RBM14, PLEKHG2, NDUFC2,
ENSG00000242162, ENSG00000248161, OXA1L-DT, ENSG00000259347, ENSG00000272273, FAM81A, LSM10, PAXBP1, NUTM1, VOPP1, ATP5PO, MRPL53, CDC42EP2, CCDC71L, ANAPC2, ITFG2, STAT6, GOLPH3, PPP4R1, ENTPD6, SPP1, UCHL5, DNAJC27-AS1, PNPLA8, ARHGAP25,
IRF3, UBXN6, COXFA4L2, SOCS5, SPC25, CFAP276, ENSG00000223657, TFRC, PPP3CC, CEP63, ANTXR2, DCSTAMP, ENSG00000231566, AC073389.1, PPP1CB, NCR3LG1, ENSG00000063587, TXNDC9, FANCA, ABI1, AL137009.1, ZNF487, XXYLT1-AS1, RBAK-RBAKDN, STAT1,
VPS13A-AS1, TRIM68, GGA3, ANAPC10, RAD51, RTKN2, CDT1, SNORD46, PMEPA1, ZNF354A, PCTP, ITGB8, AC006111.1, ZNF8-DT, ENSG00000245904, CENPE, JOSD2, CCND2, IGLV3-9, GOLIM4, ATP5MF-PTCD1, MMP8, MSH3, ENSG00000197182, GET1,
AC068234.3, TP53I3, ENSG00000167459, CENPW, CEP20, SCARB1, NME2, ZSWIM5, LINC00336, UQCRC1, RF02164, PRRT1, ENSG00000230079, RPS2P21, PHYH, AOX1, OSGEPL1, C12orf75-AS1, HMGCR, PDGFRB, ENSG00000279155, NUAK1, LINC02112, HPS5, ENSG00000226864,
LEO1, USP47, WRAP53, AC092687.2, MT-TQ, IQCE, CCDC142, SIAH1, DYRK2, PHF3, TAF15, ENSG00000280571, DNAJC3-DT, MDM2, COPG2, CR1, ANAPC13, ZNF493, STK11, APC, UQCRH, NEUID, SNORA74D, CALCB, ARL2-SNX15,
ZNF341, FBXL20, CHODL, SUGT1-DT, ZNF420, SCIMP, ATF1, SREBF2, COX5B, CFLAR-AS1, ENSG00000260156, ATXN7L2, ACP5, PFKM, DUS1L, LILRB4, FAM3A, CDKN2AIP, GLO1, PROSER1, ZDHHC17, CD101, CD22, AGBL5, DTX3L,
ENSG00000268889, ZNF217, TMEM80, RPTOR, S1PR4, LACC1, ZNF391, BHLHE22-AS1, RNF103-CHMP3, GPR35, RHOBTB2, ENSG00000224968, UFM1, TECR, LY86-AS1, PRMT9, CTNNBL1, LOC101927793, TEDC2, AFG2B, FHOD1, SET, MPZL1, CCDC125, AL355490.2,
TRMT112, SGK3, CSNK1D, ENSG00000283269, RBM23, VGF, HDAC4-AS1, ZDHHC6, LCLAT1, LGR6, AC062015.1, UQCC6, ENSG00000263307, ARL14, RNF13, EMG1, EIF5A, PMAIP1, SNAPC4, SNORA7A, HAUS4, ENSG00000267334, MSC-AS1, CCDC39-AS1, ITPRID1,
EIF3G, RARA, FMNL1, NEXN, BBC3, CTBP1-AS, BUD31, SMC6, ENSG00000204060, FASTKD5, LNCOG, FHIT, CYB561A3, ENSG00000275948, ENSG00000239524, E2F5, RFX3, AL590714.1, APBA3, RNF216, TATDN1, PARK7, PRR14, KLHL28, TSPYL2,
STARD5, ENSG00000249679, NOX5, AC006058.3, NPHP3, NCK1, MAT2B, FRMD8, BNC2, PRMT3, PTK2B, FBXL17, PLAA, PLAC8, CD151, WWOX, AOX2P, BCAS3, PRKAR2A, ENSG00000254692, NASP, PCCA, DPH5, ENSG00000252139, CLDN22,
DISC1, DNPEP-AS1, GEM, DRAP1, BCL9, H4C3, LHFPL5, CMTM6, VPS33B, SARS2, AP001267.4, ZMIZ1-AS1, H2AZ1, ADGRG5, WDR6, PRPF39-DT, THOC1, CYGB, C11orf68, LOC101928499, LRRC37A6P, AC139887.4, MED23, CHMP7, U2SURP-AS1,
NOAZFP, AFAP1, SNX4, FAM228B, PDGFRA, RCOR1, SERTAD3, SPATA33, CYP26A1, KCTD14, SULF2, CCR7, MORC2-AS1, RN7SL385P, COPS7B, SRSF9, TRAJ44, MED26, DNAJC5, ENSG00000280053, EXTL3-AS1, MYPOP, INHBA, AC012368.2, SNX1,
UFC1, RNF39, AC243585.1, ADORA2A, B4GALT2, ENSG00000260537, KRTAP2-4, MAPK10, ETV3, SEC61G-DT, CNNM4, SYT12, FBRS, RPLP2P4, BTN2A3P, RASSF8, MTCO3P12, TIMELESS, C11orf71, ZNF547, AC100830.2, ACAP2, HDHD5, MDN1, TRIQK,
KLK1, C1orf35, LOC124900312, ENSG00000245958, CHKA, PPP6C, GPER1, YWHAG, PTK7, TMEM203, ETAA1, EBP, SPAG7, PSKH2, CMC2, RPS27A, SCAF11, SDF2L1, ADA, CFAP61, GADD45B, TBC1D10A, PTP4A2, PANK1-AS1, NCAPG,
SLC67A1, STOML1, PRR14L, CSTF3-DT, AZIN2, FOS, NOP9, RPL5P24, EPC1-AS1, SHLD2, ZNF672, SYCP2L, JRKL, DYNC1LI1, ADGRB2, SRP54, TRAJ60, ARHGAP22, DENND10, RN7SL63P, IMMP1L, NDUFA7, PELATON, ASPSCR1, ADAMTS7P4,
ENSG00000230630, AC012170.3, FBXO34-AS1, SNX9, CFAP73, SNAI1, TRIM39, ENSG00000245261, RABGGTB, DPP3, AL121845.4, PIK3CA, RNU6-481P, LINC02511, ELOC, AP4E1, NTAN1, PPP3R1, RAP1GDS1, BAHCC1, CRBN, CES1, SH3RF1, CYTH2, SVBP,
SMAD6, MT-TS1, ENSG00000273129, RDH11, FSTL3, MTCH1, ZNF644, EP300-AS1, CISH, SNORD13, PAX8-AS1, LINC00471, POLDIP2, DRC8, SPATC1L, ENSG00000253702, MEF2C, TEX9, KCNE4, NADSYN1, ZSCAN23, PARD6B, ENSG00000246889, CARMIL3, AC108134.2,
LONP2, NFAT5, AL592431.1, DMWD, FUS, MIR6124, H2AC11, APOBEC3D, ENSG00000111780, ENSG00000272145, ENSG00000227110, VDAC1P9, RN7SL847P, KPNA4, DIP2B, MYCBP2-AS1, NAT14, ENSG00000224187, LCP2, GET4, AL022328.3, SLC25A24, ENSG00000267002, SEPTIN4, TIMM21,
ZFHX3-AS1, MNS1, ZBTB25, NELFA, TP63, C1RL-AS1, ENSG00000278999, AP005264.4, ZNF691-DT, HLCS, AC011466.3, PLLP, FOCAD, GPKOW, RAB27B, SURF6, C8orf82, LOC124904542, RHOH, SHC1, PNN, GTF2H3, RNA5SP41, ERLEC1, ENSG00000274446,
INCA1, TAOK1, GLS, MIR339, AL162171.1, CAPN7, PDE7B, IKZF3, PTPRJ, MOSPD1, LOC102723834, BAIAP2L1, AL109614.1, COX10-DT, RNU6-1231P, SCRN2, MKRN3, MEIKIN, MRPL42, DERA, SCRN1, SERPINB1, LSS, COMMD3, ADRM1,
POLR2C, IRAG1-AS1, MTUS2, CIMAP2, AC145285.6, VPS13C, FIBCD1, ITGA3, DCTN5, HSCB, IMMT, FKRP, TEAD4, LCMT1, AL359878.1, LRP11, HTR5A, CREBZF, PTMS, ZNF155, PRUNE2, PAPSS1, ENSG00000271002, SPICE1, MADCAM1,
PIAS3, SLC26A4, CDC42SE2, HPCAL1, TEAD3, RNU6-369P, KRT73-AS1, PTGS2, MSL3, TESC, GFER, RANGRF, MT-TK, AP004609.1, ENSG00000279691, ENSG00000238063, RNVU1-27, LINC03015, ACAD9, KPNA3, HOMER3, IGLJ5, GJA3, ENSG00000282278, BCDIN3D-AS1,
COMMD9, UBE3B, NDEL1, AL023806.1, CHFR, MC4R, G6PC3, PAK1, CDH8, TXNDC15, RCN2, ATP6V0D1-DT, ENSG00000233410, TRGV5, CPT1C, AC112907.3, LYSMD1, ENSG00000256948, TRBD1, ENSG00000270507, MRM2, LOC124905170, DACT3, RNVU1-28, CWH43,
CMAS, CPT2, MTURN, DPYD, LIX1L, MALSU1, CLSTN2, ENSG00000276805, CHAF1A, KLF10, MLX, RPP14, FNDC1, TRAJ56, BTN2A2, CMBL, MAGOHB, DDX49, ENSG00000255369, SERPINB2, ENSG00000236274, SLC35D4, DHRS7B, CBX4, SLC25A28,
LIG3, AL353803.4, ENSG00000272645, ENSG00000228144, CTTNBP2, NUP58, PORCN, CCL3L3, RN7SL337P, GPR180, ENSG00000261227, ZNRF2, AL161640.1, KANSL1, ENSG00000229435, SMIM9, FBXO41, ENSG00000260103, NFIB, LOC124900536, MAG, EXOC3, CYTOR, DIP2A, FAM131C,
RNA5SP146, NDUFB2, GLUL, CASK, ENSG00000266202, ETV3L, ENSG00000225727, ZEB2, MIF4GD-DT, CDKN2C, PLEK2, GAR1, PTP4A1, POLH, ENSG00000204055, ENSG00000272525, TIMM10, ANKHD1-DT, CHST7, TMEM102, PTPRC, SEPTIN7, AL513211.1, NCOA3, AP001046.1,
ENSG00000249240, SDC2, MHENCR, RAB3B, PACS1, ENSG00000232848, PKNOX1, PDXK, ENDOG, SLC25A11, CD19, POU2F2, ENSG00000232098, ZNF598, PEX5, TP53TG5, TBXAS1, GLMN, NEMF, ATPAF2, LIN54, MIF4GD, GPR18, AC074286.1, ZNF175,
SPNS3, RBPMS-AS1, ENSG00000279227, COX7A2, RNF11, SDK1, ANKRD26, SNHG21, SSBP2, ENSG00000260430, TNFSF11, RTN4, TMEM38A, MIR3913-1, AC091212.1, ARHGEF19, ENSG00000255823, GCAT, PLEKHG4, FAM13B, DPH6, EMP3, AC090970.2, MRPL47, SEC11A,
TBP, USPL1, CARD8-AS1, SIPA1L3, CACUL1, AC004771.3, PPP1R8, ENSG00000231802, FGF18, BCS1L, FAM120C, COBLL1, ZNF619, HECTD4, DLGAP5, MYLIP, CCNB1, MT-TD, AC005332.1, ILF2, SLC2A5, PPP4R3B-DT, LOC105374974, ENSG00000224933, MOB1B,
CNKSR1, ENSG00000227486, ZNF646, MT-TL1, EFTUD2, SEC61A2, THAP9, BRF2, ELP5, CCDC9, KCTD10, ENSG00000197536, ENSG00000224311, TUBGCP6, AC009097.3, SCAI, MIR223HG, TMA16, LRRC8C-DT, RRAGB, ENSG00000228044, THEMIS2, MTFP1, KLHL6, ENSG00000282728,
IDH2, PIGP, TMEM144, IGLV4-60, TRAF6, PPA1, AKR1B10, OSBPL10, DUSP8, PHF8, MIR6509, ENSG00000280440, SOCS6, MAP3K14, GPR160, MRPL32, BCL2L13, ENSG00000228393, ADM, GOT2, CORO7, MACF1, DECR1, MCM2, GIGYF2,
SH3KBP1, SMC3, ENSG00000163156, BDKRB2, LINC00941, ZNF653, AC123595.1, SPINT1, IFIT1, RNF215, LDAH, FUCA1, NEURL4, ZBED5-AS1, RAB11FIP3, UBE2D2, PSG8-AS1, EVI5L, NLRP3, C1orf87, SMIM15, SLC7A6OS, UTS2B, GTF2B, CDH3-AS1,
ENSG00000255507, AC010768.2, WDR1, KSR1, AC051649.1, AL450468.1, RERE, SRSF8, RBMX, PANK2, TXNRD1-AS1, ZNF136, EP400P1, AGER, ENSG00000261884, DUSP1, FMNL3, ZZZ3, XKR6, MAP4K2, ENSG00000272869, AC137630.3, CAND1, NUCLEOLIN, LMO7-AS1,
AP000470.1, MIR5087, BBS10, YPEL5, ENSG00000255606, AHI1-DT, CDK6, RPL21P114, KCNH7, NRCAM, AC099524.1, ENSG00000141858, AL391069.3, FBXO38, ARL6, KLRG1, EOLA1, AC011747.2, MAPKAPK5, MIR8077, ENSG00000238094, PDE4D-AS1, RBM12B, TMEM79, MAN2A2,
CLINT1, KYAT3, HSPA13, RPS24, HLA-C, CFAP418, B3GNT7, ENSG00000260572, STAMBP, BTBD7, FFAR4, MNMIP1, ENSG00000250519, RHOQ, RUSC1, ANKRD13C, WASHC2C, PTTG1, DDB1, MMP24OS, AP001972.4, SNORD26, DNAL1, CARD19, AP001372.1,
VPS13B-DT, AL358933.1, LBHD1, FIRRM, RPSAP31, NOX4, ENSG00000281760, FAM187A, PSENEN, SLC7A5P1, CSNK2B, ST6GALNAC1, SOD2, CACFD1, PKD1, PCED1A, KLHL12, MSC, AC010857.1, NCKAP1L, AC132872.1, DZIP1, DGKZ, EPHB3, ENY2,
ZNF691, KGD4, ARHGAP4, SHH, RNF122, NRDE2, COP1, ENSG00000203761, STK35, SPOPL, MKKS, ADAMTSL5, DOK1, TMEM43, PIK3R1, MIR596, MAP3K7CL, JADE1, CDC123, ALG10B, PLD3, DEK, WDR91, CCR10, MED20,
ETV7, MIR3649, LCN8, BIN1, AC131235.3, SETD2, BRIP1, LAMC1, RNA5SP152, TMEM266, ENSG00000272459, ARHGAP1, ADM2, CPTP, GFOD2, FGF1, HNRNPDL, MED12L, TARS1, NBPF9, UBP1, TMEM258, ITGB3BP, CYRIB, ZNF764,
TM4SF19-AS1, MCUB, TSEN54, FST, CST7, TADA2B, DOCK7, FNDC1-AS1, TUBB2B, LOC100130357, ZBTB17, NKPD1, KIF1C, PHF21A, MYO19, ZNF232, EOMES, FAM131B-AS2, RPS7P8, PCSK1, ENSG00000249746, ATP6V0D1, ENSG00000251161, ERCC8, ENSG00000265008,
SNU13, ST3GAL4, ALG3, ALDH4A1, ENSG00000246982, RBMS2, RETSAT, PTTG1IP, SETX, SH2D2A, PPIF, SNORD45C, AC245052.1, LOC100420066, MYO9A, ANAPC1, ENSG00000236080, HGSNAT, MIR100HG, LINC01348, VPS36, AL162231.2, ZC2HC1C, GAD1, ASB14,
ENTPD3, DHCR7-DT, KMO, ENSG00000273812, ENSG00000261067, CEP57, APTX, ARID1A, ADNP2, TIMM9, AC079610.1, CC2D1A, PRELID3A, USP39, POLD2, ATPSCKMT, AXL, SAT1-DT, AL020997.2, ENSG00000253920, ENSG00000279721, CCDC57, NUDT9, SYCE2, BTG1,
SLC60A2, CCDC88B, UTRN, FCRL2, EIF2AK1, AKAP10, DDX51, SLC12A9-AS1, MCAM, TRMT9B, H2BC4, POP4, ZNF501, ENSG00000250654, RNU6-1, ARRDC2, ZCCHC17, EGLN3, TSG101, CASKIN2, SMARCC1, GLA, RPL17, MINK1, LHFPL2,
ARPC5, QARS1, ENSG00000267340, TBCCD1, NSD1, MIR4289, ENSG00000257878, AC023509.3, LOC284788, AL157786.1, RNA5SP431, C10orf67-AS1, PMS2CL, IRGQ, ENSG00000226853, SLC25A14, ANKRD42-DT, LINC02817, PARP4, AC010451.2, MIR1288, BRD2, EIF2AK4, RNU6-1300P, CRCP
